SREBF1 (sterol regulatory element binding transcription factor 1)
Homo sapiens, ChEA3 tissue library, lymphatic

Content: genes co-expressed with the factor in samples of this tissue

Co-expressed genes (300):
CLUH, NECAB3, ATOH7, VARS1, DVL1, ARSL, SHBG, ECI1, STPG3, MT1P1, NAGLU, SLC25A10, DUS1L, ZNF703, SLC25A1, ABHD12, ZMYND15, ANKRD24, P4HB, PIERCE1, BSG, ASGR2, TPRN, S100P, SLC66A2,
TMEM198, PGAP6, TRAP1, MMP15, CYP2C18, MID1IP1, RFNG, ENDOG, EMC10, AKR7A3, SELENOO, PCYT2, DOK4, CRB3, C8orf82, PRKACA, RP11-5A19.5, BTBD16, ABHD8, PLEKHH3, GPT2, CHPF, GNPTG, CREB3L1, POMGNT1,
SEZ6L2, SDF4, SLC6A13, ZNF579, CTD-2108O9.4, ZNF512B, TLCD1, CPTP, ETNPPL, SLC7A2, LRRC73, CEP170B, SLC33A2, PIGQ, AC007325.4, ZNF598, GCKR, PLPPR2, PIK3R2, AGT, FBXL6, MOCOS, NOL3, TM4SF4, POR,
ACY1, PRDX6, ZNF444, DECR2, ESRRA, CYP2C9, KIFC2, MATCAP1, SLC67A1, SACK1H, ERLN, CEBPB, C1QL1, TMEM161A, TMEM129, TAFA5, LDHD, UBALD1, HSF4, TRIM15, FASN, RAB17, ASGR1, TFF1, TTLL12,
MTND4P19, CALCA, ANGPTL4, ZNF444P1, CDC42EP1, IL17RC, RP11-400G3.5, NCLN, GATA4, LONP1, OAT, RASD1, ENTPD6, NUDT8, GUCA2B, CAMSAP3, FAM174C, ACSS3, SERINC2, NSMF, ACADVL, SIL1, TMEM63B, MUC5AC, GLTPD2,
ERGIC1, ELMO3, SCAMP4, SLC6A8, ABCC2, ATP5F1D, SERHL2, CALML6, IDUA, RNF208, UCN, GRB14, CPLX1, MST1P2, BAIAP2L1, FAM20C, ADAMTS13, MUC13, INHA, POLRMT, ARHGEF16, NPLOC4, SLC25A18, SLC38A10, MTND4P20,
CYP2C8, PHC2, TMEM150A, GRAMD4, IP6K3, ASPHD1, MOGS, RP11-736N17.9, CYC1, RAB40C, SLC25A15, MCRIP2, NR2F6, NGEF, PTGES2, SLC17A1, MLPH, FAM234A, RPSAP64, SLC39A7, COMTD1, ESRP2, APOC4-APOC2, DHRS11, SMUG1P1,
MFSD12, IER5L, GRINA, NAT2, PEX6, DCDC2, PTDSS2, DRC4, MRPL41, MLXIPL, MUC5B, UGT1A1, ATP1B1, A1CF, PPP1R16A, UGT1A4, SLC17A9, NOXA1, SGTA, FNDC4, PROZ, C11orf86, SDCBP2, RBP4, PNKD,
CDHR2, REEP6, HGH1, MYRF, WDR13, MLLT1, FAAH, PAK4, GAA, CLDN2, ADAT3, MOGAT1, EPS8L2, MT1G, NACC1, TJP3, MGAT4B, ASPSCR1, RNPEP, GPR37, DNAJC12, LAD1, LCAT, ZFTRAF1, NADK2,
KRT7, KYAT1, TAAR3P, SPR, RNF187, BOP1, TMEM184A, MACROD1, NAPRT, PPIF, ENTPD8, SLC16A14, DGAT1, CHCHD10, H6PD, ARHGAP39, CPS1, CBX8, ADSS1, IHH, FGA, YIPF2, FTCD, SLC51B, NRBP2,
FGL1, ATAD3B, RAP2CP1, SLC17A4, CITED4, MST1L, PDX1, SLC27A4, RER1, MESP1, PC, APOA1, MST1, ANGPTL3, APOC1, TM4SF5, GPAT4, ENTR1, MT1P3, NECTIN2, MYPOP, FASTK, AS3MT, ANTKMT, MAP2K2,
SIGMAR1, AC005077.14, SMPD1, ISOC2, BDKRB1, SPX, TOM1, CDC34, GPC1, SLC16A11, LYPD1, OSGIN1, SCAF1, RNF128, APOE, FAM167B, PCDHGC3, TGFBR3L, SLC12A7, ZNF768, APCS, SHARPIN, HPN, QTRT1, SMLR1
